Rheumatoid Arthritis, Systemic Juvenile
Homo sapiens, Harmonizome dataset DisGeNET Gene-Disease Associations

Link: https://www.disgenet.org/browser/0/1/0/C1858558
Set type: disease
Association: gene-disease associations curated from genetic association studies
Measurement: genetic association by data aggregation from genome-wide association and other genetic association studies

Genes (27):
- UBE2L3 (ubiquitin conjugating enzyme E2 L3)
- JAZF1 (JAZF zinc finger 1)
- COG6 (component of oligomeric golgi complex 6)
- TIMMDC1 (translocase of inner mitochondrial membrane domain containing 1)
- ZBTB7C (zinc finger and BTB domain containing 7C)
- TYK2 (tyrosine kinase 2)
- IL6 (interleukin 6)
- CCR3 (C-C motif chemokine receptor 3)
- MIF (macrophage migration inhibitory factor)
- RUNX1 (RUNX family transcription factor 1)
- IL2RB (interleukin 2 receptor subunit beta)
- FAS (Fas cell surface death receptor)
- LACC1 (laccase domain multifunctional purine nucleosidase 1)
- IL6R (interleukin 6 receptor)
- PRR5L (proline rich 5 like)
- ATXN2 (ataxin 2)
- RMI2 (RecQ mediated genome instability 2)
- IL2RA (interleukin 2 receptor subunit alpha)
- LNPEP (leucyl and cystinyl aminopeptidase)
- ZFP36L1 (ZFP36 like 1 zinc finger CCCH-type)
- LTBR (lymphotoxin beta receptor)
- PRICKLE2 (prickle planar cell polarity protein 2)
- STAT4 (signal transducer and activator of transcription 4)
- STAT1 (signal transducer and activator of transcription 1)
- HDAC9 (histone deacetylase 9)
- ANKRD55 (ankyrin repeat domain 55)
- PTPN2 (protein tyrosine phosphatase non-receptor type 2)
